Disease: end stage renal disease
Species: Caenorhabditis elegans
Database: Alliance of Genome Resources disease annotations
Description: A chronic kidney disease is characterized by non-functioning kidneys, as the final stage in chronic kidney disease.
Identifier: DOID:783
Synonyms: chronic kidney failure; end stage kidney disease; end stage renal failure; ESRD; STAGE 5 CHRONIC KIDNEY DISEASE
Parent terms: is a chronic kidney disease
Evidence codes: IEA electronic annotation

Associated genes (143):
- pat-3 (Integrin beta pat-3): implicated via orthology, IEA based on ITGB3 (Hsa)
- gsr-1 (Glutathione reductase, mitochondrial): marker via orthology, IEA based on GSR (Hsa)
- cpt-1 (carnitine O-palmitoyltransferase): marker via orthology, IEA based on Cpt1a (Rno)
- cyp-33A1 (CYtochrome P450 family): marker via orthology, IEA based on Cyp2c11 (Rno) | implicated via orthology, IEA based on CYP2C8 (Hsa)
- cyp-33C8 (CYtochrome P450 family): implicated via orthology, IEA based on CYP2C8 (Hsa) | marker via orthology, IEA based on Cyp2c11 (Rno)
- tdc-1 (Tyrosine decarboxylase): marker via orthology, IEA based on Ddc (Rno)
- pgp-5 (P-GlycoProtein related): implicated via orthology, IEA based on Abcb1b (Rno)
- W03F9.4 (Choline/carnitine acyltransferase domain-containing protein): marker via orthology, IEA based on Cpt1a (Rno)
- skpo-2 (peroxidase): implicated via orthology, IEA based on MPO (Hsa)
- skpo-1 (Peroxidase skpo-1): implicated via orthology, IEA based on MPO (Hsa)
- cyp-35A4 (CYtochrome P450 family): implicated via orthology, IEA based on CYP2C8 (Hsa) | marker via orthology, IEA based on Cyp2c11 (Rno)
- cyp-34A6 (CYtochrome P450 family): implicated via orthology, IEA based on CYP2C8 (Hsa) | marker via orthology, IEA based on Cyp2c11 (Rno)
- pgp-2 (ABC-type xenobiotic transporter): implicated via orthology, IEA based on Abcb1b (Rno)
- lrp-1 (Low-density lipoprotein receptor-related protein): marker via orthology, IEA based on Lrp2 (Rno)
- cyp-13B2 (Cytochrome P450): marker via orthology, IEA based on Cyp3a2 (Rno)
- cyp-33C2 (CYtochrome P450 family): implicated via orthology, IEA based on CYP2C8 (Hsa) | marker via orthology, IEA based on Cyp2c11 (Rno)
- cyp-33B1 (CYtochrome P450 family): marker via orthology, IEA based on Cyp2c11 (Rno) | implicated via orthology, IEA based on CYP2C8 (Hsa)
- wht-4 (ABC transporter domain-containing protein): marker via orthology, IEA based on Abcg1 (Rno)
- kat-1 (Acetyl-CoA acetyltransferase homolog, mitochondrial): marker via orthology, IEA based on Acat1 (Rno)
- cyp-35A3 (CYtochrome P450 family): implicated via orthology, IEA based on CYP2C8 (Hsa) | marker via orthology, IEA based on Cyp2c11 (Rno)
- dop-2 (Dopamine receptor 2): implicated via orthology, IEA based on DRD2 (Hsa)
- lpin-1 (LNS2/PITP domain-containing protein): marker via orthology, IEA based on Lpin1 (Rno)
- let-363 (Target of rapamycin homolog): implicated via orthology, IEA based on Mtor (Rno)
- cyp-33C5 (CYtochrome P450 family): marker via orthology, IEA based on Cyp2c11 (Rno) | implicated via orthology, IEA based on CYP2C8 (Hsa)
- paqr-2 (Adiponectin receptor protein): marker via orthology, IEA based on Adipor1 (Rno), Adipor2 (Rno)
- cyp-35A1 (CYtochrome P450 family): implicated via orthology, IEA based on CYP2C8 (Hsa) | marker via orthology, IEA based on Cyp2c11 (Rno)
- mrp-7 (Multidrug resistance protein mrp-7): implicated via orthology, IEA based on Abcc2 (Rno)
- cyp-13A6 (Putative cytochrome P450 CYP13A6): marker via orthology, IEA based on Cyp3a2 (Rno)
- zmp-6 (Peptidase metallopeptidase domain-containing protein): implicated via orthology, IEA based on MMP3 (Hsa) | marker via orthology, IEA based on MMP10 (Hsa)
- gst-23 (Glutathione S-transferase): implicated via orthology, IEA based on GSTM1 (Hsa)
- dach-1 (CYtochrome P450 family): implicated via orthology, IEA based on CYP2C8 (Hsa) | marker via orthology, IEA based on Cyp2c11 (Rno)
- paf-2 (Platelet-activating factor acetylhydrolase homolog 2): marker via orthology, IEA based on PLA2G7 (Hsa)
- ced-9 (Apoptosis regulator ced-9): implicated via orthology, IEA based on Bcl2 (Rno)
- K05F1.6 (Major facilitator superfamily (MFS) profile domain-containing protein): marker via orthology, IEA based on Slc22a2 (Rno)
- hmgr-1 (3-hydroxy-3-methylglutaryl coenzyme A reductase): implicated via orthology, IEA based on Hmgcr (Rno)
- cyp-35C1 (CYtochrome P450 family): marker via orthology, IEA based on Cyp2c11 (Rno) | implicated via orthology, IEA based on CYP2C8 (Hsa)
- cyp-35D1 (putative cytochrome P450 cyp-35D1): implicated via orthology, IEA based on CYP2C8 (Hsa) | marker via orthology, IEA based on Cyp2c11 (Rno)
- nmy-1 (Myosin-11): implicated via orthology, IEA based on MYH9 (Hsa)
- dop-1 (Dopamine receptor 1): implicated via orthology, IEA based on Drd1 (Rno)
- dct-1 (NIP3 homolog): marker via orthology, IEA based on Bnip3 (Rno)
- let-2 (Collagen alpha-2(IV) chain): implicated via orthology, IEA based on COL4A4 (Hsa)
- cyp-13A5 (Putative cytochrome P450 CYP13A5): marker via orthology, IEA based on Cyp3a2 (Rno)
- nmy-2 (Myosin-11): implicated via orthology, IEA based on MYH9 (Hsa)
- wht-5 (ABC transporter domain-containing protein): marker via orthology, IEA based on Abcg1 (Rno)
- mrp-2 (ABC-type glutathione-S-conjugate transporter): implicated via orthology, IEA based on Abcc2 (Rno) | marker via orthology, IEA based on Abcc3 (Rno)
- cyp-35A2 (CYtochrome P450 family): marker via orthology, IEA based on Cyp2c11 (Rno) | implicated via orthology, IEA based on CYP2C8 (Hsa)
- cyp-13A7 (Putative cytochrome P450 CYP13A7): marker via orthology, IEA based on Cyp3a2 (Rno)
- nhx-6 (Sodium/hydrogen exchanger): implicated via orthology, IEA based on SLC9A5 (Hsa)
- cyp-13A4 (Putative cytochrome P450 CYP13A4): marker via orthology, IEA based on Cyp3a2 (Rno)
- klo-1 (Glycoside hydrolase family 1 protein): marker via orthology, IEA based on KL (Hsa), Kl (Rno)
- cyp-33C9 (CYtochrome P450 family): implicated via orthology, IEA based on CYP2C8 (Hsa) | marker via orthology, IEA based on Cyp2c11 (Rno)
- mrp-1 (ABC-type glutathione-S-conjugate transporter): implicated via orthology, IEA based on Abcc2 (Rno) | marker via orthology, IEA based on Abcc3 (Rno)
- cyp-14A4 (CYtochrome P450 family): marker via orthology, IEA based on Cyp2c11 (Rno)
- cyp-13A12 (Cytochrome P450): marker via orthology, IEA based on Cyp3a2 (Rno)
- T15B7.1 (Fibrinogen C-terminal domain-containing protein): implicated via orthology, IEA based on FGB (Hsa)
- scav-3 (Sensory neuron membrane protein 2): marker via orthology, IEA based on Scarb1 (Rno)
- F26E4.7 (FAS1 domain-containing protein): marker via orthology, IEA based on Postn (Rno)
- cyp-13B1 (Putative cytochrome P450 cyp-13B1): marker via orthology, IEA based on Cyp3a2 (Rno)
- gst-10 (Glutathione S-transferase P 10;glutathione transferase): implicated via orthology, IEA based on GSTM1 (Hsa)
- basl-1 (Aromatic-L-amino-acid decarboxylase): marker via orthology, IEA based on Ddc (Rno)
- sex-1 (Steroid hormone receptor family member cnr14): implicated via orthology, IEA based on PPARG (Hsa)
- pgp-12 (P-GlycoProtein related): implicated via orthology, IEA based on Abcb1b (Rno)
- pgp-1 (Multidrug resistance protein pgp-1): implicated via orthology, IEA based on Abcb1b (Rno)
- pgp-7 (P-GlycoProtein related): implicated via orthology, IEA based on Abcb1b (Rno)
- cyp-13A11 (Cytochrome P450): marker via orthology, IEA based on Cyp3a2 (Rno)
- paf-1 (1-alkyl-2-acetylglycerophosphocholine esterase): marker via orthology, IEA based on PLA2G7 (Hsa)
- cyp-34A9 (CYtochrome P450 family): implicated via orthology, IEA based on CYP2C8 (Hsa) | marker via orthology, IEA based on Cyp2c11 (Rno)
- pgp-6 (P-GlycoProtein related): implicated via orthology, IEA based on Abcb1b (Rno)
- cyp-35B1 (CYtochrome P450 family): implicated via orthology, IEA based on CYP2C8 (Hsa) | marker via orthology, IEA based on Cyp2c11 (Rno)
- wht-7 (ABC transporter domain-containing protein): marker via orthology, IEA based on Abcg1 (Rno)
- cyp-33C12 (CYtochrome P450 family): marker via orthology, IEA based on Cyp2c11 (Rno) | implicated via orthology, IEA based on CYP2C8 (Hsa)
- cyp-35B3 (CYtochrome P450 family): implicated via orthology, IEA based on CYP2C8 (Hsa) | marker via orthology, IEA based on Cyp2c11 (Rno)
- cyp-35B2 (CYtochrome P450 family): implicated via orthology, IEA based on CYP2C8 (Hsa) | marker via orthology, IEA based on Cyp2c11 (Rno)
- cyp-33C4 (CYtochrome P450 family): marker via orthology, IEA based on Cyp2c11 (Rno) | implicated via orthology, IEA based on CYP2C8 (Hsa)
- syg-2 (Nephrin;Synaptogenesis protein syg-2): marker via orthology, IEA based on Nphs1 (Rno)
- zmp-5 (Peptidase metallopeptidase domain-containing protein): implicated via orthology, IEA based on MMP1 (Hsa), MMP3 (Hsa); IEA based on MMP1 (Hsa) | marker via orthology, IEA based on MMP10 (Hsa), MMP2 (Hsa)
- cyp-13A8 (Putative cytochrome P450 CYP13A8): marker via orthology, IEA based on Cyp3a2 (Rno)
- oct-1 (Organic cation transporter 1): marker via orthology, IEA based on Slc22a2 (Rno)
- mthf-1 (putative methylenetetrahydrofolate reductase (NADPH)): implicated via orthology, IEA based on MTHFR (Hsa)
- enpp-1 (Ectonucleotide pyrophosphatase/phosphodiesterase C27A7.1;NUC domain-containing protein): implicated via orthology, IEA based on ENPP1 (Hsa)
- cyp-33C6 (CYtochrome P450 family): implicated via orthology, IEA based on CYP2C8 (Hsa) | marker via orthology, IEA based on Cyp2c11 (Rno)
- cyp-34A10 (CYtochrome P450 family): implicated via orthology, IEA based on CYP2C8 (Hsa) | marker via orthology, IEA based on Cyp2c11 (Rno)
- plag-15 (PhosphoLipase A2 Group): implicated via orthology, IEA based on Lcat (Rno)
- ctl-2 (Peroxisomal catalase 1): marker via orthology, IEA based on Cat (Rno)
- bec-1 (Beclin homolog): marker via orthology, IEA based on Becn1 (Rno)
- cyp-33C1 (CYtochrome P450 family): implicated via orthology, IEA based on CYP2C8 (Hsa) | marker via orthology, IEA based on Cyp2c11 (Rno)
- miz-1 (SP-RING-type domain-containing protein;Zmiz1 N-terminal tetratricopeptide repeat domain-containing protein): implicated via orthology, IEA based on ZMIZ1 (Hsa)
- pgp-8 (P-GlycoProtein related): implicated via orthology, IEA based on Abcb1b (Rno)
- abt-2 (ABC transporter domain-containing protein): marker via orthology, IEA based on Abca1 (Rno)
- klo-2 (Glycoside hydrolase family 1 protein): marker via orthology, IEA based on KL (Hsa), Kl (Rno)
- srp-2 (Serpin domain-containing protein): implicated via orthology, IEA based on Serpine1 (Rno)
- cyp-34A8 (CYtochrome P450 family): implicated via orthology, IEA based on CYP2C8 (Hsa) | marker via orthology, IEA based on Cyp2c11 (Rno)
- dop-3 (Dopamine receptor 3): implicated via orthology, IEA based on DRD2 (Hsa)
- wht-1 (ABC transporter ATP-binding protein/permease wht-1): marker via orthology, IEA based on Abcg1 (Rno)
- cyp-33C7 (CYtochrome P450 family): implicated via orthology, IEA based on CYP2C8 (Hsa) | marker via orthology, IEA based on Cyp2c11 (Rno)
- cyp-33D3 (CYtochrome P450 family): implicated via orthology, IEA based on CYP2C8 (Hsa)
- argn-1 (Arginase): marker via orthology, IEA based on Arg2 (Rno)
- mboa-1 (O-acyltransferase): implicated via orthology, IEA based on Soat2 (Rno)
- cyp-36A1 (putative cytochrome P450 CYP36A1): marker via orthology, IEA based on Cyp2c11 (Rno) | implicated via orthology, IEA based on CYP2C8 (Hsa)
- cyp-34A1 (CYtochrome P450 family): marker via orthology, IEA based on Cyp2c11 (Rno) | implicated via orthology, IEA based on CYP2C8 (Hsa)
- cyp-13A10 (Putative cytochrome P450 CYP13A10): marker via orthology, IEA based on Cyp3a2 (Rno)
- ZK563.2 (Sodium-dependent phosphate transport protein 2B): marker via orthology, IEA based on Slc34a1 (Rno)
- paqr-1 (Adiponectin receptor protein 1;Progestin and adipoQ receptor-like protein 1): marker via orthology, IEA based on Adipor1 (Rno), Adipor2 (Rno)
- cyp-33E1 (CYtochrome P450 family): marker via orthology, IEA based on Cyp2c11 (Rno) | implicated via orthology, IEA based on CYP2C8 (Hsa)
- mml-1 (BHLH domain-containing protein;Protein WBSCR14 homolog): marker via orthology, IEA based on Mlxipl (Rno)
- mlt-7 (Peroxidase mlt-7 light chain): implicated via orthology, IEA based on MPO (Hsa)
- daf-9 (3-ketosteroid oxygenase;Cytochrome P450): marker via orthology, IEA based on Cyp2c11 (Rno)
- cyp-23A1 (CYtochrome P450 family): marker via orthology, IEA based on Cyp2c11 (Rno) | implicated via orthology, IEA based on CYP2C8 (Hsa)
- nhx-3 (putative Na(+)/H(+) antiporter nhx-3): implicated via orthology, IEA based on SLC9A5 (Hsa)
- cyp-13A3 (Putative cytochrome P450 CYP13A3): marker via orthology, IEA based on Cyp3a2 (Rno)
- acn-1 (Inactive angiotensin-converting enzyme-related protein): implicated via orthology, IEA based on ACE (Hsa); IEA based on ACE (Hsa), Ace (Rno)
- nhx-9 (putative Na(+)/H(+) antiporter nhx-9): implicated via orthology, IEA based on SLC9A5 (Hsa)
- cyp-13A2 (Putative cytochrome P450 CYP13A2): marker via orthology, IEA based on Cyp3a2 (Rno)
- ctl-3 (Catalase): marker via orthology, IEA based on Cat (Rno)
- ctl-1 (Catalase-2): marker via orthology, IEA based on Cat (Rno)
- cyp-34A7 (CYtochrome P450 family): marker via orthology, IEA based on Cyp2c11 (Rno) | implicated via orthology, IEA based on CYP2C8 (Hsa)
- pat-2 (Integrin alpha pat-2): implicated via orthology, IEA based on ITGA8 (Hsa)
- cdap-2 (SH3 domain-containing protein): implicated via orthology, IEA based on Cd2ap (Mmu)
- cyp-34A5 (CYtochrome P450 family): implicated via orthology, IEA based on CYP2C8 (Hsa) | marker via orthology, IEA based on Cyp2c11 (Rno)
- cyp-33C3 (CYtochrome P450 family): marker via orthology, IEA based on Cyp2c11 (Rno) | implicated via orthology, IEA based on CYP2C8 (Hsa)
- sbp-1 (Processed sterol regulatory element binding protein sbp-1): marker via orthology, IEA based on Srebf2 (Rno)
- cyp-13A1 (Putative cytochrome P450 CYP13A1): marker via orthology, IEA based on Cyp3a2 (Rno)
- bas-1 (Aromatic-L-amino-acid decarboxylase): marker via orthology, IEA based on Ddc (Rno)
- scav-1 (SCAVenger receptor (CD36 family) related): marker via orthology, IEA based on Scarb1 (Rno)
- cyp-14A1 (CYtochrome P450 family): marker via orthology, IEA based on Cyp2c11 (Rno)
- cyp-14A5 (CYtochrome P450 family): marker via orthology, IEA based on Cyp2c11 (Rno)
- C27A7.3 (Ectonucleotide pyrophosphatase/phosphodiesterase C27A7.1;Ectonucleotide pyrophosphatase/phosphodiesterase C27A7.3): implicated via orthology, IEA based on ENPP1 (Hsa)
- scp-1 (Sterol regulatory element-binding protein cleavage-activating protein;WD_REPEATS_REGION domain-containing protein): marker via orthology, IEA based on Scap (Rno)
- pgp-3 (Multidrug resistance protein pgp-3): implicated via orthology, IEA based on Abcb1b (Rno)
- cyp-34A2 (CYtochrome P450 family): marker via orthology, IEA based on Cyp2c11 (Rno) | implicated via orthology, IEA based on CYP2C8 (Hsa)
- nog-1 (Nucleolar GTP-binding protein 1): implicated via orthology, IEA based on Gtpbp4 (Rno)
- pgp-14 (P-glycoprotein 14): implicated via orthology, IEA based on Abcb1b (Rno)
- cyp-33D1 (CYtochrome P450 family): implicated via orthology, IEA based on CYP2C8 (Hsa)
- cyp-14A2 (CYtochrome P450 family): marker via orthology, IEA based on Cyp2c11 (Rno)
- pgp-4 (P-GlycoProtein related): implicated via orthology, IEA based on Abcb1b (Rno)
- cyp-35A5 (CYtochrome P450 family): marker via orthology, IEA based on Cyp2c11 (Rno) | implicated via orthology, IEA based on CYP2C8 (Hsa)
- nhx-2 (Na(+)/H(+) exchanger protein 2): implicated via orthology, IEA based on SLC9A5 (Hsa)
- W01C8.5 (DM13 domain-containing protein): marker via orthology, IEA based on THBD (Hsa)
- pgp-9 (P-GlycoProtein related): implicated via orthology, IEA based on Abcb1b (Rno)
- cyp-33E2 (CYtochrome P450 family): implicated via orthology, IEA based on CYP2C8 (Hsa) | marker via orthology, IEA based on Cyp2c11 (Rno)
- let-805 (Fibronectin type-III domain-containing protein;SHOCT domain-containing protein): marker via orthology, IEA based on FN1 (Hsa)
- cyp-33C11 (CYtochrome P450 family): marker via orthology, IEA based on Cyp2c11 (Rno) | implicated via orthology, IEA based on CYP2C8 (Hsa)
- T02G5.7 (Acetyl-CoA C-acetyltransferase): marker via orthology, IEA based on Acat1 (Rno)
